Organism: Drosophila melanogaster
Source: Alliance of Genome Resources curated wild-type expression

Genes expressed here (1):
- tll (tailless): (embryonic stage 9, in situ reporter) PMID:12835380; (embryonic stage 11, in situ reporter) PMID:12835380; 1 more

Structure: Ppv2 neuroblast
Neuroblast 2 of the posterior ventral protocerebrum.
Identifier: FBbt:00005928
Parent terms: is a ventral posterior protocerebral neuroblast
